Organism: Homo sapiens
Source: ChEA3 tissue library, liver
Content: genes co-expressed with the factor in samples of this tissue

Co-expressed genes (300):
PGBD1, ZNF227, ZSCAN9, MGME1, CRNKL1, MTNAP1, ZNF234, ZNF17, ZKSCAN4, ZNF225, MTF2, DCAF17, DDX20, WDR48, ZNF45, S100PBP, TIGD7, ZNF132, ZMYM1, SF3B1, ZNF606, ZNF84, SMARCE1, SUPT3H, POLG2,
AGK, TTC14, MSL2, POLR3F, INTS4, EFCAB7, SETDB2, CPSF3, ZNF671, ZNF565, LRRIQ3, CCDC66, ZNF256, KRIT1, PPWD1, INTS2, ZNF776, ZNF420, ZSCAN16, ATG14, BICRAL, ZNF624, PPIL3, MPHOSPH9, TENT2,
ASF1A, PPP4R3B, ZNF182, PIAS1, ZNF510, FAM111A, ZNF253, RP11-366M4.11, ZNF226, RP11-863K10.4, SRSF7, INPP5D, KIAA1143, NBN, ZNF418, USPL1, USP28, MTRF1, PCF11, ZNF416, ZNF449, POC5, ZNF224, ASNSD1, NCOA1,
MARCHF7, DZIP3, C1DP5, PTPN4, RASA2, IKZF1, SENP6, R3HCC1L, PKDREJ, ZFP62, GPR174, WDR5B, WDCP, RPA2, ALKBH8, LZTFL1, RHOH, PRORP, BRD7, PDS5B, RETREG3, ZNF138, ZSCAN12, RMP64, NPAT,
PTPN7, EIF2A, ASTE1, NOL11, GLMN, ZNF441, MIS18BP1, ZNF266, NAA16, SRSF3, APC, CDK5R1, GPBP1, RASA1, CASP12, GIN1, PPP2R3C, VIRMA, TIA1, OMA1, NKAPD1, RHOQP1, CBLL1, PDIK1L, BBS4,
FPGT, CPAP, ZNF644, COIL, ITPRIPL1, UBA3, G2E3, ZNF585A, WAPL, CDC23, C10orf88, SMC6, MED23, RBL1, IQCB1, GLCCI1, OGA, EEF1B2P3, ZNF136, ARHGEF6, RAD18, ZNF639, XRCC5, RAD17, LPXN,
MORC3, GIT2, TBC1D23, RESF1, TSGA10, PCNX4, TDP1, ZKSCAN8, CTD-2514C3.1, DCP1B, PDE7A, IL12RB2, SUPT7L, HFM1, ACTR8, UBE2G1, TASOR, POLR2M, CLDND1, PGBD3, ERBIN, CNOT4, CEP120, SRSF5, THAP12,
NLRC3, ZFP14, RFXAP, LIN9, ZNF548, LNPEP, HTATSF1, BORA, PARP2, FXR1, FANCM, WDR33, SYNRG, TBCC, PDCD4, RAB39B, ZNF146, CCDC15, USP48, IFITM1, PRPF39, DCAF5, COMMD2, SIRPG, ZNF594,
CCDC82, RSRP1, LRR1, NEK7, TOPORS, GPBP1L1, ZNF543, PRH1-PRR4, PRPF40A, MKS1, DMTF1, U2SURP, ZW10, STAG1, CTC-432M15.3, HSF2, NEK1, TRGV9, FYN, ABHD17B, NEDD1, RP11-389C8.1, SUPT20H, ZNF184, PHF3,
ZBTB26, KMT5B, LSM14A, PNRC2, CWC22, MTMR8, TEX10, TIGIT, PRKCH, THOC1, SLFN12L, SETD2, ZNF708, DEF6, GTF2E1, RAD51B, PTPN22, NCK1, PHF6, SLC71A1, PEX12, GMCL1, NBR1, AC013264.1, P2RY14,
ATM, RHOT1, CCDC14, TRAPPC6B, PNN, POGLUT1, CCP110, ZNF175, WDR35, PTPRC, RNF214, ZNF491, ZNF248, ZNF180, RP11-673E1.3, EOMES, RASGRP1, ZNF85, INPP4A, TRGV7, RBL2, YPEL1, GPR19, ZNF148, TRIM60P18,
MYLIP, INTS8, CD160, GTF3C3, IL16, PRPF38A, TRIT1, EZH1, DENND2D, LAX1, TOMM20P2, RPS25, ETAA1, GAPDHP52, TOP2B, ZNF559, AOAH, DPP8, GIMAP6, STK17A, SAMD9, RPS3AP5, CCR9, AMZ2, RBBP4

Transcription factor: ZSCAN26 (zinc finger and SCAN domain containing 26)
